LINC02450
Homo sapiens, Enrichr library lncHUB lncRNA Co-Expression

Set type: genes whose expression correlates most with the named gene across public RNA-seq samples
Resource: https://amp.pharm.mssm.edu/lnchub/

Genes (100):
MSANTD3, PPP1R14B, RPL26L1, CASP4, IFI35, TNFRSF1A, PRRX2, KRT14, BANF1, WNT10A, BUD31, KLK7, OST4, CEBPB, UBE2L6, PML, IFI44, POLR2G, ATP5MF, B4GALT2, BAK1, NMI, AGBL5, PGLS, DDA1,
PSMB9, IFI27, UBALD2, NBDY, SVBP, STON2, ANXA8L1, SERPINH1, C1orf122, WT1, TIMMDC1, DOK5, ZNRD2, PINLYP, TTC4, TUBB6, DUSP11, BTF3L4, POLR2J, ZCRB1, FSCN1, PPIH, DYNLL1, NXT1, ARL4C,
NOP10, FJX1, IFITM3, KLK8, PDZD11, STMP1, LYPD1, PLSCR3, BST2, IAH1, OTUB1, NIFK, RNF7, TYMP, CARD9, NUTF2, PARP12, PPIA, PCGF1, TUBA1C, TPRKB, RTP4, GPR39, GPN1, RHEB,
PRICKLE3, VDAC2, MED27, MVB12A, ADAM17, CRIPT, SNRPG, FAM89B, HIKESHI, POLE3, ERI3, FIBP, LY6E, SH3GL1, RHOG, ANXA8, MCUB, FAM32A, PSMB2, HOMER3, ISG15, GET3, TMEM256-PLSCR3, FAT2, TIMM8B
